Organism: Homo sapiens
Source: Orphanet rare diseases and associated genes

Associated genes (2):
- GRHL3 (grainyhead like transcription factor 3): major susceptibility factor, PMID:27018472 PMID:27018475
- UBB (ubiquitin B): candidate gene tested, (not yet assessed) PMID:17468296

Disease: Submucosal cleft palate
A rare form of cleft palate characterized by congenital muscular diastasis of the soft palate along the midline with an intact oral and nasal mucosal lining. It is diagnosed by the triad of a bifid uvula, a translucent zone in the soft palate, and a bony notch in the posterior edge of the hard palate, all of which may vary in severity. Velopharyngeal insufficiency in the absence of this triad is classified as occult submucosal cleft palate. Patients may be asymptomatic or present with early feeding problems with fluid reflux through the nose, speech problems, recurrent otitis media with effusions, and hearing loss.
Identifier: ORPHA:155878
Parent terms: is a Cleft palate
